microRNA set: CCGUUUC
Species: Gallus gallus
Database: miEAA, miRBase Seed family mature

microRNAs (1):
gga-miR-7450-3p
